Organism: Homo sapiens
Source: Harmonizome dataset TISSUES Text-mining Tissue Protein Expression Evidence Scores
Set type: tissue
Association: protein-tissue associations from automated text-mining of biomedical literature
Measurement: association by text-mining

Genes (128):
RASL11B, CSN3, PDGFB, GPR79P, CCDC80, EDN1, SEC14L2, AAMP, VCL, THBS1, STIM1, MYH11, PTGIR, CX3CR1, LSM1, IDI1, FN1, C1GALT1C1, RANGAP1, S1PR2, CMA1, F2RL1, F2R, CX3CL1, IGFBP4,
NOTCH3, PPP1R1A, KCNMA1, BMPER, MYOCD, EFEMP2, MMP2, NOTCH4, SMTN, MTOR, IGF1, JAG1, PPARG, IL1B, DECR1, HADHB, EDNRA, MYH10, ITGB4, CCND1, MBTPS1, TNF, APOE, PAPPA, MMP26,
TCF21, NOX3, CCL2, BLVRA, TRPC1, YY1, F3, RPS6KB1, HIF1A, ADM, OLR1, AKT1, PTGS2, PRP4K, PDGFD, TLK1, EDNRB, XBP1, CCR2, FGF2, BSG, PCNA, STK4, IGLV2-8, MAP4K5,
THBD, ORAI1, PRKD3, CYSLTR2, BCAR1, PLK4, SCARB2, HNRNPK, PDGFC, MMP9, PDGFRB, DROSHA, VDR, JUN, DIO1, COASY, CD36, CRP, IL33, MCAM, TBXAS1, SLC22A1, E2F1, NPPA, VEGFA,
CDK2, CYP24A1, CDKN1B, RAMP2, RAMP1, CXCR6, SCARB1, HMGCR, RIPK4, TIMP1, NR4A1, SOCS3, SERPINE1, TGFB3, ITGB8, TOB1, HEY1, ITGB6, PXN, TRPM7, ANXA5, EREG, INPP1, DCN, MARK2,
FOS, ITGB7, ESR1

Gene list: coronary artery smooth muscle cell
